Organism: Homo sapiens
Source: Harmonizome dataset GO Biological Process Annotations 2023
Set type: biological process
Association: gene-biological process associations from curated gene annotations
Measurement: association by literature curation

Genes (13):
- ADPRS (ADP-ribosylserine hydrolase)
- APEX1 (apurinic/apyrimidinic endodeoxyribonuclease 1)
- FEN1 (flap structure-specific endonuclease 1)
- LIG1 (DNA ligase 1)
- LIG3 (DNA ligase 3)
- NEIL1 (nei like DNA glycosylase 1)
- PARG (poly(ADP-ribose) glycohydrolase)
- PNKP (polynucleotide kinase 3'-phosphatase)
- POLB (DNA polymerase beta)
- POLD1 (DNA polymerase delta 1, catalytic subunit)
- POLE (DNA polymerase epsilon, catalytic subunit)
- POLG (DNA polymerase gamma, catalytic subunit)
- POLL (DNA polymerase lambda)

Gene set: base-excision repair, gap-filling
Repair of the damaged strand by the combined action of an apurinic endouclease that degrades a few bases on the damaged strand and a polymerase that synthesizes a 'patch' in the 5' to 3' direction, using the undamaged strand as a template. (Gene Ontology, GO_0006287)
Link: http://amigo.geneontology.org/amigo/term/GO_0006287
